# ropinirole

Organism: Homo sapiens
Source: DSigDB
Evidence: PubChem bioassay activity

Targets (2):
- CYP2D6 (cytochrome P450 family 2 subfamily D member 6 (gene/pseudogene)): Potency 3.1623 uM
- DRD3 (dopamine receptor D3)
